# negative regulation of mast cell activation involved in immune response

Organism: Homo sapiens
Source: miEAA, miRPathDB GO Biological process mature

microRNAs (3):
- hsa-miR-148b-3p
- hsa-miR-4691-5p
- hsa-miR-6792-3p
